Organism: Homo sapiens
Source: TransmiR v3, ChIP-seq

Level 1: binding at a predicted promoter (152):
hsa-mir-6791, hsa-mir-6780b, hsa-mir-1258, hsa-mir-3907, hsa-mir-6763, hsa-mir-30a, hsa-mir-6740, hsa-mir-671, hsa-mir-582, hsa-mir-4738, hsa-mir-6511b-1, hsa-mir-6506, hsa-mir-5087, hsa-mir-4425, hsa-mir-4483, hsa-mir-4280, hsa-mir-6722, hsa-mir-3186, hsa-mir-22, hsa-mir-1237, hsa-mir-4688, hsa-mir-6770-3, hsa-mir-625, hsa-mir-4640, hsa-mir-23a,
hsa-mir-24-2, hsa-mir-1184-1, hsa-mir-1286, hsa-mir-4761, hsa-mir-6077, hsa-mir-15a, hsa-mir-3150a, hsa-mir-7706, hsa-mir-1913, hsa-mir-320e, hsa-mir-4690, hsa-mir-6511a-2, hsa-mir-6746, hsa-mir-4751, hsa-mir-6842, hsa-mir-4752, hsa-mir-6770-1, hsa-mir-3155a, hsa-mir-6883, hsa-mir-4644, hsa-mir-548o, hsa-mir-7850, hsa-mir-10395, hsa-mir-6777, hsa-mir-3190,
hsa-mir-1538, hsa-let-7a-1, hsa-mir-4706, hsa-mir-4672, hsa-mir-4310, hsa-mir-3619, hsa-mir-4710, hsa-mir-4793, hsa-mir-1180, hsa-mir-548s, hsa-mir-4517, hsa-mir-661, hsa-mir-4763, hsa-mir-191, hsa-mir-3180-2, hsa-mir-3150b, hsa-mir-6833, hsa-mir-1225, hsa-mir-27a, hsa-mir-3605, hsa-mir-3140, hsa-mir-6880, hsa-mir-632, hsa-let-7a-3, hsa-mir-3198-2,
hsa-mir-3180-5, hsa-mir-3649, hsa-mir-4726, hsa-mir-6793, hsa-mir-4521, hsa-mir-6511a-1, hsa-mir-26b, hsa-mir-8072, hsa-mir-3686, hsa-mir-1302-5, hsa-mir-484, hsa-mir-638, hsa-mir-6770-2, hsa-mir-3180-3, hsa-let-7d, hsa-mir-4309, hsa-mir-130a, hsa-mir-4513, hsa-mir-1278, hsa-mir-1292, hsa-mir-33b, hsa-mir-5571, hsa-mir-615, hsa-mir-3940, hsa-mir-4748,
hsa-mir-9903, hsa-mir-16-1, hsa-mir-624, hsa-mir-6513, hsa-mir-4638, hsa-mir-3180-1, hsa-mir-5692a-2, hsa-mir-4669, hsa-mir-378a, hsa-mir-548ac, hsa-mir-3122, hsa-mir-1470, hsa-mir-6807, hsa-mir-1343, hsa-mir-4442, hsa-mir-6516, hsa-mir-3159, hsa-mir-5787, hsa-mir-4448, hsa-mir-3143, hsa-mir-6737, hsa-mir-3688-2, hsa-mir-128-1, hsa-mir-7847, hsa-mir-5684,
hsa-mir-4755, hsa-let-7b, hsa-mir-6721, hsa-mir-3613, hsa-let-7f-1, hsa-mir-4439, hsa-mir-6784, hsa-mir-10a, hsa-mir-5690, hsa-mir-12136, hsa-mir-4736, hsa-mir-621, hsa-mir-3194, hsa-mir-3139, hsa-mir-658, hsa-mir-425, hsa-mir-3183, hsa-mir-8085, hsa-mir-5703, hsa-mir-3199-1, hsa-mir-4443, hsa-mir-4734, hsa-mir-21, hsa-mir-3927, hsa-mir-2114,
hsa-mir-4316, hsa-mir-3918

Level 2: binding at a promoter supported by high-throughput data (82):
hsa-let-7g hsa-let-7i hsa-mir-101-1 hsa-mir-1178 hsa-mir-1254-1 hsa-mir-1266 hsa-mir-1288 hsa-mir-1302-4 hsa-mir-1306 hsa-mir-146a hsa-mir-2116 hsa-mir-2277 hsa-mir-28 hsa-mir-30b hsa-mir-30d hsa-mir-3142 hsa-mir-3165 hsa-mir-3173 hsa-mir-3177 hsa-mir-3192 hsa-mir-3199-2 hsa-mir-32 hsa-mir-320a hsa-mir-320b-2 hsa-mir-3618
hsa-mir-3671 hsa-mir-3679 hsa-mir-4296 hsa-mir-4297 hsa-mir-4315-1 hsa-mir-4315-2 hsa-mir-449a hsa-mir-449b hsa-mir-449c hsa-mir-4506 hsa-mir-4641 hsa-mir-4655 hsa-mir-4677 hsa-mir-4680 hsa-mir-4728 hsa-mir-4753 hsa-mir-4764 hsa-mir-4781 hsa-mir-5088 hsa-mir-548d-1 hsa-mir-548e hsa-mir-548o-2 hsa-mir-548t hsa-mir-550a-1 hsa-mir-553
hsa-mir-6125 hsa-mir-613 hsa-mir-6133 hsa-mir-628 hsa-mir-630 hsa-mir-6505 hsa-mir-659 hsa-mir-6742 hsa-mir-6749 hsa-mir-6750 hsa-mir-6755 hsa-mir-6766 hsa-mir-6769a hsa-mir-6797 hsa-mir-6798 hsa-mir-6802 hsa-mir-6803 hsa-mir-6804 hsa-mir-6819 hsa-mir-6825 hsa-mir-6832 hsa-mir-6834 hsa-mir-6840 hsa-mir-6847 hsa-mir-6852
hsa-mir-6853 hsa-mir-6866 hsa-mir-6873 hsa-mir-6875 hsa-mir-6877 hsa-mir-7976 hsa-mir-8077

Transcription factor: IKZF3 (IKAROS family zinc finger 3)
